calcium-dependent ATPase activity (GO:0030899)
Homo sapiens, miEAA, GO Annotations indirect mature

microRNAs (23):
hsa-miR-1249-5p, hsa-miR-127-5p, hsa-miR-1321, hsa-miR-149-3p, hsa-miR-4270, hsa-miR-4441, hsa-miR-4510, hsa-miR-4728-5p, hsa-miR-4739, hsa-miR-4756-5p, hsa-miR-6127, hsa-miR-6129, hsa-miR-6130, hsa-miR-6133, hsa-miR-6731-5p, hsa-miR-6754-5p, hsa-miR-6760-5p, hsa-miR-6785-5p, hsa-miR-6797-5p, hsa-miR-6883-5p, hsa-miR-6886-3p, hsa-miR-8085, hsa-miR-938
